microRNA set: GO0090316 positive regulation of intracellular protein transport
Species: Mus musculus
Database: miEAA, miRWalk GO mature

microRNAs (7):
mmu-miR-124-3p, mmu-miR-133a-3p, mmu-miR-149-5p, mmu-miR-1a-3p, mmu-miR-301b-3p, mmu-miR-340-5p, mmu-miR-541-5p
